# L-leucine transport

Organism: Bos taurus
Source: Gene Ontology annotations
Aspect: biological process
Evidence codes: IBA biological aspect of ancestor; IEA electronic annotation; ISS sequence or structural similarity

The directed movement of L-leucine, 2-amino-4-methylpentanoic acid, into, out of or within a cell, or between cells, by means of some agent such as a transporter or pore.

Genes annotated directly (3):
- SLC6A15 (solute carrier family 6 member 15): involved in, ISS; IBA; IEA
- SLC43A2 (solute carrier family 43 member 2): involved in, IEA; ISS
- SLC6A17 (solute carrier family 6 member 17): involved in, IBA; ISS

Genes annotated directly: involved in, IEA (4):
LLGL2, SLC43A1, SLC7A6, SLC7A7

Identifier: GO:0015820
Parent terms: is a branched-chain amino acid transport; is a neutral amino acid transport; is a L-amino acid transport
